GWASdb SNP-Phenotype Associations
Organism: Homo sapiens
Source: Harmonizome
SNP-phenotype association p-values curated from published GWAS

STN1 (abnormality of corneal endothelium; Abnormality of the corneal endothelium, that is, the single layer of cells on the inner surface of the cornea. (Human Phenotype Ontology, HP_0011488))
FOXE1, TMOD1 (papillary thyroid carcinoma; A thyroid carcinoma that is characterized by the small mushroom shape of the tumor which has a stem attached to the epithelial layer. (Human Disease Ontology, DOID_3969))
GALM (abnormality of tryptophan metabolism; An abnormality of tryptophan metabolic process. (Human Phenotype Ontology, HP_0004365))
HLA-DQB1, ITFG1, DLG2, HNF1B, FILIP1L (lymphedema)
TLR1, FAM114A1, TLR10, TLR6, FCGR2A (helicobacter pylori infection)
GATAD2B, SLC39A1, EPB41L2, LOC343052, DENND4B, LOC400794 (focal motor seizures; Focal seizures involving musculature in any form. (Human Phenotype Ontology, HP_0011153))
PVT1, LOC100132891, ZMIZ1, BID, TMPO (chronic kidney disease; Functional anomaly of the kidney persisting for at least three months. (Human Phenotype Ontology, HP_0012622))
RASIP1, MIR9-2HG, ATXN2, SRSF2, FLT1, MFSD11 (chorioretinal abnormality; An abnormality of the choroid and retina. (Human Phenotype Ontology, HP_0000532))
UBXN2B, PREX1 (cataplexy; A sudden and transient episode of bilateral loss of muscle tone, often triggered by emotions. (Human Phenotype Ontology, HP_0002524))
FUT6, FUT8, HNF1A, MGAT5, B3GAT1 (abnormality of proteoglycan metabolism; An abnormality of proteoglycan metabolism. (Human Phenotype Ontology, HP_0004355))
CP (decreased serum ceruloplasmin; A kind of Abnormality of copper homeostasis related to a decreased concentration of ceruloplasmin in the blood. (Human Phenotype Ontology, HP_0010837))
KIF7, TPPP, TICRR (otitis media; A otitis which involves inflammation of the middle ear. (Human Disease Ontology, DOID_10754))
NEDD4 (scarring)
CYP19A1, RPSAP52, TOMM40 (abnormality of the cerebrospinal fluid; An abnormality of the cerebrospinal fluid (CSF). (Human Phenotype Ontology, HP_0002921))
TAFA1, PPARD, CCDC102A, MAGI1 (abnormality of the lens)
CREBRF, PCSK7, BNIP1, APOA1, SIK3, LDLR (pyloric stenosis)
JAK2 (myeloproliferative disorder; A hematopoietic cancer that derives_from the blood-forming stem cells of the bone marrow. (Human Disease Ontology, DOID_4960))
PCSK5 (ventricular fibrillation; Uncontrolled contractions of muscles fibers in the left ventricle not producing contraction of the left ventricle. Ventricular fibrillation usually begins with a ventricular premature contraction and a short run of rapid ventricular tachycardia degenerating into uncoordinating ventricular fibrillations. (Human Phenotype Ontology, HP_0001663))
ADCY2, SOX6, GJA3, SH2D4B, SLC44A5, SMARCAD1 (malignant gastrointestinal tract tumors)
SLC22A23 (prolonged qtc interval)
ADK, CACNA1S, HMGA2, RAD51B (premature eruption of permanent teeth; Premature tooth eruption of the permanent dentition. (Human Phenotype Ontology, HP_0006337))
UGT1A10 (depletion of mitochondrial dna in muscle tissue)
UGT1A10 (muscle abnormality related to mitochondrial dysfunction)
DIRC3, NRG1, FOXE1, CARD9, TMOD1 (neoplasm of the thyroid gland; A tumor (abnormal growth of tissue) of the thyroid gland. (Human Phenotype Ontology, HP_0100031))
TP53, MC1R, CLPTM1L, PADI6, UBAC2 (basal cell carcinoma; A skin carcinoma affecting basal cells. (Human Disease Ontology, DOID_2513))
TLR1, FAM114A1, TLR10, TLR6, FCGR2A (recurrent infection of the gastrointestinal tract; Recurrent infection of the gastrointestinal tract. (Human Phenotype Ontology, HP_0004798))
RNF213 (abnormality of circle of willis; An anomaly of the circle of Willis, also known as the cerebral arterial circle. (Human Phenotype Ontology, HP_0012518))
WDR41, GMDS (aplasia/hypoplasia involving the central nervous system; Absence or underdevelopment of tissue in the central nervous system. (Human Phenotype Ontology, HP_0002977))
IRF4, PLA2G6, NID1, MTAP (localized skin lesion; A lesion of the skin that is located in a specific region rather than being generalized. (Human Phenotype Ontology, HP_0011355))
RASIP1, MIR9-2HG, ATXN2 (abnormality of retinal arteries)
